MAN2B1 (Homo sapiens): relations recorded in curated interaction databases

MAN2B1 interacts with ACRBP (BioGRID) [PMID 33961781]; AGL (BioGRID) [PMID 26344197]; ALPP (BioGRID) [PMID 33961781]; ATG7 (BioGRID) [PMID 22863883]; AURKB (BioGRID) [PMID 31586073]; BCAR1 (BioGRID) [PMID 33001583]; C1QB (BioGRID) [PMID 33961781]; CD14 (BioGRID) [PMID 33961781]; CEACAM8 (BioGRID) [PMID 33961781]; CHID1 (BioGRID) [PMID 26344197]; DNAJB11 (BioGRID) [PMID 22939629]; DNAJB9 (BioGRID) [PMID 33961781]; DPCD (BioGRID) [PMID 35831314]; DTD1 (BioGRID) [PMID 26344197]; ECPAS (BioGRID) [PMID 26344197]; ELSPBP1 (BioGRID) [PMID 33961781]; FBXO2 (BioGRID) [PMID 33961781]; FBXO6 (IntAct/BioGRID) [PMID 22268729, 26186194, 28514442, 32409323, 33961781]; FIBIN (BioGRID) [PMID 33961781]; GGH (BioGRID) [PMID 33961781]; IDO1 (BioGRID) [PMID 33961781]; IGF2R (BioGRID) [PMID 33961781]; IL5RA (BioGRID) [PMID 33961781]; LGALS9 (IntAct/BioGRID) [PMID 26186194, 28514442, 33961781]; LLCFC1 (BioGRID) [PMID 33961781].
MAN2B1 interacts with LRRC47 (BioGRID) [PMID 26344197]; LUC7L2 (BioGRID) [PMID 22863883]; LYPD4 (BioGRID) [PMID 33961781]; LYZL1 (BioGRID) [PMID 33961781]; MANEA (BioGRID) [PMID 33961781]; MGARP (BioGRID) [PMID 31536960]; MOV10 (BioGRID) [PMID 22658674]; NAGA (BioGRID) [PMID 26344197]; NCR3 (BioGRID) [PMID 33961781]; NENF (BioGRID) [PMID 35831314]; NKX3-1 (BioGRID) [PMID 18816836]; NXF1 (BioGRID) [PMID 22658674]; OAT (BioGRID) [PMID 35831314]; PFKM (BioGRID) [PMID 35831314]; PI15 (BioGRID) [PMID 33961781]; PRG2 (BioGRID) [PMID 33961781]; RAVER1 (BioGRID) [PMID 35831314]; RBKS (BioGRID) [PMID 35831314]; RIGI (BioGRID) [PMID 32513696]; SDF2L1 (BioGRID) [PMID 33961781]; SEC24A (BioGRID) [PMID 22863883]; SKP1 (BioGRID) [PMID 33961781]; SLURP1 (BioGRID) [PMID 33961781]; SMAD9 (BIND/HPRD) [PMID 15231748]; SNX2 (BioGRID) [PMID 26344197].
MAN2B1 interacts with SNX27 (BioGRID) [PMID 34315543]; SPR (BioGRID) [PMID 33961781]; STXBP2 (BioGRID) [PMID 35831314]; TGOLN2 (BioGRID) [PMID 35696571]; TMEM192 (BioGRID) [PMID 33545068]; TOP3B (BioGRID) [PMID 35748872]; TRIM67 (BioGRID) [PMID 36215168]; WARS2 (BioGRID) [PMID 35831314].